# solute:inorganic anion antiporter activity

Organism: Mus musculus
Source: Gene Ontology annotations
Aspect: molecular function
Evidence codes: IDA direct assay; IEA electronic annotation; IMP mutant phenotype; ISO sequence orthology; ISS sequence or structural similarity

Enables the transfer of a solute or solutes from one side of a membrane to the other according to the reaction: inorganic anion(out) + solute(in) = inorganic anion (in) + solute(out).

Genes annotated directly (9):
- Slc22a6 (solute carrier family 22 (organic anion transporter), member 6): enables, ISS; IEA; ISO
- Slc25a14 (solute carrier family 25 (mitochondrial carrier, brain), member 14): enables, ISS; ISO
- Slc26a9 (solute carrier family 26, member 9): enables, ISO
- Slc26a2 (solute carrier family 26 (sulfate transporter), member 2): enables, IDA PMID:20219950; IDA PMID:22190686; IEA; ISO
- Slc26a1 (solute carrier family 26 (sulfate transporter), member 1): enables, ISO; IEA
- Slc25a30 (solute carrier family 25, member 30): enables, ISS; IEA; ISO
- Slc22a8 (solute carrier family 22 (organic anion transporter), member 8): enables, IEA; ISO
- Slc4a1 (solute carrier family 4 (anion exchanger), member 1): enables, IEA; ISS; ISO
- Slc26a6 (solute carrier family 26, member 6): enables, IDA PMID:12119287; IMP PMID:16532010; IMP PMID:20150244; IMP PMID:22021714; 6 more

Genes annotated directly: enables, IEA (9):
- Slc4a10 (solute carrier family 4, sodium bicarbonate cotransporter-like, member 10)
- Slc4a11 (solute carrier family 4, sodium bicarbonate transporter-like, member 11)
- Slc4a2 (solute carrier family 4 (anion exchanger), member 2)
- Slc4a3 (solute carrier family 4 (anion exchanger), member 3)
- Slc4a4 (solute carrier family 4 (anion exchanger), member 4)
- Slc4a5 (solute carrier family 4, sodium bicarbonate cotransporter, member 5)
- Slc4a7 (solute carrier family 4, sodium bicarbonate cotransporter, member 7)
- Slc4a8 (solute carrier family 4 (anion exchanger), member 8)
- Slc4a9 (solute carrier family 4, sodium bicarbonate cotransporter, member 9)

Further genes annotated to more specific terms (15):
Clcn7 Slc26a5 Slc26a8 Slc26a7 Slc26a3 Slc37a4 Slc25a23 Slc37a2 Slc26a4 Clcn3 Slc25a41 Slc25a24 Slc25a25 Slc37a1 Slc26a11

Identifier: GO:0005452
Synonyms: inorganic anion exchanger activity
Parent terms: is a antiporter activity
Child terms with annotated genes: organophosphate:phosphate antiporter activity (7); sulfate:bicarbonate antiporter activity (2); chloride:proton antiporter activity (2); chloride:bicarbonate antiporter activity (16); sulfate:chloride antiporter activity (1)
